Organism: Caenorhabditis elegans
Source: WormEnrichr library GO Biological Process AutoRIF Predicted zscore
Set type: genes predicted for the term from their co-expression with genes already linked to it

Genes (200):
aat-5 abts-3 ace-2 acs-17 acy-3 aex-3 ampd-1 atgp-1 bam-2 bar-1 blmp-1 C14A4.12 C26D10.6 C34F6.10 camt-1 catp-1 catp-7 ccch-1 ceh-18 cest-26 clip-1 cpna-1 cpna-5 dapk-1 deb-1
dec-7 dep-1 DH11.5 dlk-1 dmsr-1 dnbp-1 dpf-1 dyc-1 eff-1 egl-10 egl-15 egl-19 egl-44 egl-8 eps-8 exc-5 exc-7 F07A11.4 F13D11.4 F13D2.1 F14B8.5 F21D12.3 F28C1.3 F32B5.6 F32B5.7
F43B10.1 F45D3.2 F46G10.2 F54D1.6 fbxl-1 fbxl-4 fdgt-1 frm-3 gbb-1 gei-1 gfrl-1 gpcp-1 H10E21.5 H11E01.3 hda-4 hif-1 hir-1 hlh-30 ifbp-1 ifp-1 ilcr-1 inx-1 ist-1 itx-1 jph-1
jun-1 K02A6.3 K03A11.5 K05F1.6 kcc-2 kin-1 kin-2 kin-29 klp-4 kvs-5 lec-3 let-756 lev-10 lfe-2 lgc-39 lim-9 lin-14 lin-18 lin-2 lron-3 maph-1.1 mbl-1 mca-2 mct-4 mef-2
mfsc-1 mlk-1 mpz-1 mrp-1 ncr-1 ncs-2 ncx-2 nep-11 nep-2 nep-21 nep-26 nfki-1 nhl-1 nhr-1 nhr-14 nhr-3 nhr-41 nhr-45 nhr-85 nhr-88 nhx-4 nkb-3 nlg-1 nlp-14 nrfl-1
nrx-1 oac-46 pan-1 par-1 pat-12 pat-2 pde-4 pde-6 pef-1 pes-7 pitp-1 plc-1 pqn-35 prmn-1 ptp-1 R07E3.1 rhgf-1 rig-3 rig-6 rpy-1 rskn-2 saeg-1 sem-4 shn-1 sipa-1
slo-1 slo-2 sma-5 snf-3 soc-2 spv-1 srlf-32 srr-4 T01E8.1 T12A7.2 T13H5.1 T21B6.3 T23F2.2 T28D6.4 tax-6 tep-1 tmc-1 tmem-24 tom-1 tpa-1 tps-1 twk-8 unc-1 unc-103 unc-13
unc-14 unc-36 unc-43 unc-49 unc-53 unc-58 unc-64 unc-7 unc-73 unc-82 unc-83 unc-9 unk-1 vab-19 vha-20 vhp-1 W05F2.4 wdr-62 xbx-5 Y43E12A.2 Y70G10A.3 ZC190.4 zfh-2 ZK470.2 zyx-1

Gene list: sterol biosynthetic process (GO:0016126)
